GO0034046 poly g rna binding
Mus musculus, miEAA, miRWalk GO mature

microRNAs (9):
- mmu-let-7b-5p
- mmu-miR-101a-3p
- mmu-miR-101b-3p
- mmu-miR-124-3p
- mmu-miR-130a-3p
- mmu-miR-19a-3p
- mmu-miR-301b-3p
- mmu-miR-324-3p
- mmu-miR-7b-5p
